Disease: Conn Syndrome
Species: Homo sapiens
Database: DisGeNET, curated associations
UMLS: C1384514
Class: Disease or Syndrome

Associated genes (6):
- CLCN2 (chloride voltage-gated channel 2): score 0.44; CTD; 1 papers
- CYP11B2 (cytochrome P450 family 11 subfamily B member 2): score 0.40; CTD; 1 papers
- CYP11B1 (cytochrome P450 family 11 subfamily B member 1): score 0.36; CTD; 1 papers
- CACNA1D (calcium voltage-gated channel subunit alpha1 D): score 0.34; CTD; 1 papers
- ATP1A1 (ATPase Na+/K+ transporting subunit alpha 1): score 0.32; CTD; 1 papers
- ATP2B3 (ATPase plasma membrane Ca2+ transporting 3): score 0.31; CTD; 1 papers
